microRNA set: positive regulation of extrinsic apoptotic signaling pathway (GO:2001238)
Species: Mus musculus
Database: miEAA, GO Annotations indirect mature

microRNAs (88):
- mmu-miR-134-5p
- mmu-miR-493-3p
- mmu-miR-466e-5p
- mmu-miR-17-5p
- mmu-miR-466k
- mmu-miR-434-3p
- mmu-miR-384-3p
- mmu-miR-19a-3p
- mmu-miR-19b-3p
- mmu-miR-466b-3p
- mmu-miR-296-3p
- mmu-miR-24-3p
- mmu-miR-381-3p
- mmu-miR-511-3p
- mmu-miR-297a-5p
- mmu-miR-466d-5p
- mmu-miR-3076-5p
- mmu-miR-665-3p
- mmu-miR-351-5p
- mmu-miR-297b-3p
- mmu-miR-377-3p
- mmu-miR-758-3p
- mmu-miR-3473a
- mmu-miR-539-3p
- mmu-miR-669b-5p
- mmu-miR-324-3p
- mmu-miR-132-3p
- mmu-miR-466n-3p
- mmu-miR-466e-3p
- mmu-miR-3075-5p
- mmu-miR-10b-5p
- mmu-miR-129-1-3p
- mmu-miR-9-5p
- mmu-miR-335-3p
- mmu-miR-466c-3p
- mmu-miR-203-3p
- mmu-miR-1198-5p
- mmu-miR-30e-5p
- mmu-miR-3106-5p
- mmu-miR-3079-5p
- mmu-miR-466q
- mmu-miR-3471
- mmu-miR-155-5p
- mmu-miR-466a-5p
- mmu-miR-466d-3p
- mmu-miR-210-3p
- mmu-miR-3095-5p
- mmu-miR-546
- mmu-miR-1943-5p
- mmu-miR-1249-3p
- mmu-miR-709
- mmu-miR-466l-5p
- mmu-miR-212-3p
- mmu-miR-181a-5p
- mmu-miR-3082-5p
- mmu-miR-298-5p
- mmu-miR-10a-5p
- mmu-miR-466h-3p
- mmu-miR-466a-3p
- mmu-miR-301b-3p
- mmu-miR-339-5p
- mmu-miR-466p-5p
- mmu-miR-466o-3p
- mmu-miR-1896
- mmu-miR-7b-5p
- mmu-miR-466p-3p
- mmu-miR-362-5p
- mmu-miR-5119
- mmu-miR-1187
- mmu-miR-297b-5p
- mmu-miR-125b-5p
- mmu-miR-1b-5p
- mmu-miR-1199-5p
- mmu-miR-1195
- mmu-miR-467g
- mmu-miR-1194
- mmu-miR-124-3p
- mmu-miR-882
- mmu-miR-297c-5p
- mmu-miR-876-5p
- mmu-miR-5135
- mmu-miR-706
- mmu-miR-3089-5p
- mmu-miR-340-5p
- mmu-miR-129-2-3p
- mmu-miR-185-5p
- mmu-miR-466i-5p
- mmu-miR-466m-3p
